# embryonic ventral sensory organ precursor cluster

Organism: Drosophila melanogaster
Source: Alliance of Genome Resources curated wild-type expression

Ventralmost cluster of sensory organ precursor cells, located ventrally within the embryonic ventral sensory organ precursor cluster group (Bodmer and Jan, 1987; Ghysen et al., 1986).

Genes expressed here (1):
- spir (spire): (embryonic stage 14, RNA in situ) PMID:22129300

Identifier: FBbt:00059199
Parent terms: is a peripheral nervous system precursor cluster; part of embryonic ventral sensory organ precursor cluster group
